Relations of Homo sapiens LDHB in MSigDB transcription factor motif sets, through Pathway Commons

LDHB has its expression controlled by MAZ; SP3.